Organism: Homo sapiens
Source: Probes & Drugs

Targets (7):
- LMNA (lamin A/C): biochemical pActivity 6.95
- RAB9A (RAB9A, member RAS oncogene family): biochemical pActivity 5.25
- SMN1 (survival of motor neuron 1, telomeric): biochemical pActivity 4.85
- NFKB2 (nuclear factor kappa B subunit 2): biochemical pActivity 5.74
- NFKB1 (nuclear factor kappa B subunit 1): biochemical pActivity 5.74
- NPC1 (NPC intracellular cholesterol transporter 1): biochemical pActivity 5.25
- RELA (RELA proto-oncogene, NF-kB subunit): biochemical pActivity 5.74

Compound: WAY-607600
